GO term: negative regulation of apoptotic process
Species: Drosophila melanogaster
Database: Gene Ontology annotations
Description: Any process that stops, prevents, or reduces the frequency, rate or extent of cell death by apoptotic process.
Identifier: GO:0043066
Synonyms: anti-apoptosis; down regulation of apoptosis; down-regulation of apoptosis; downregulation of apoptosis
Parent terms: is a regulation of apoptotic process; is a negative regulation of programmed cell death
Regulates: negatively regulates apoptotic process
Child terms with annotated genes: negative regulation of glial cell apoptotic process (1); negative regulation of neuron apoptotic process (22); negative regulation of execution phase of apoptosis (1); negative regulation of compound eye retinal cell apoptotic process (1); negative regulation of apoptotic process involved in development (2); negative regulation of apoptotic signaling pathway (22)
Aspect: biological process
Evidence codes: IBA biological aspect of ancestor; IDA direct assay; IEA electronic annotation; IGI genetic interaction; IMP mutant phenotype; ISS sequence or structural similarity; NAS non-traceable author statement; TAS traceable author statement

Genes annotated directly (74):
- Ack (Activated Cdc42 kinase): involved in, IGI with hid PMID:22615583; IGI with yki PMID:22615583
- Akt (Akt kinase): acts upstream of, IMP PMID:9601646 | involved in, IBA
- alpha4GT1 (alpha1,4-galactosyltransferase 1): involved in, IGI with rpr PMID:19252929
- BI-1 (Bax Inhibitor-1): involved in, IGI with Nmda1 PMID:22240901; IEA
- Bruce (BIR repeat containing ubiquitin-conjugating enzyme): involved in, IDA PMID:21886178; IMP PMID:21886178; IBA; IEA; 1 more
- Buffy (buffy): involved in, IGI with hid PMID:12853472; IGI with rpr PMID:12853472; IGI with grim PMID:12853472; IGI with Diap1 PMID:12853472; 1 more
- bun (bunched): involved in, IMP PMID:18375761; IBA
- cass (cassowary): involved in, IGI with E2f1 PMID:17112319; IGI with Rbf PMID:17112319; IMP PMID:17112319; ISS; 1 more
- CG10257 (uncharacterized protein): involved in, IEA
- CG4230 (uncharacterized protein): involved in, IEA
- Clk (Clock): involved in, IMP PMID:25951229
- Cul1 (Cullin 1): involved in, IMP PMID:23979704; IEA
- dco (discs overgrown): involved in, IMP PMID:17134692; IMP PMID:25951229
- Det (Deterin): involved in, IMP PMID:10764741; TAS PMID:11178240; TAS PMID:12006672; IBA; 1 more
- Diap1 (Death-associated inhibitor of apoptosis 1): involved in, IDA PMID:10200511; IGI with hid PMID:10675328; IGI with rpr PMID:10675328; IDA PMID:10984473; 8 more
- Diap2 (Death-associated inhibitor of apoptosis 2): involved in, IDA PMID:10200511; IMP PMID:18166655; IDA PMID:9294184; IBA
- dmt (dalmatian): involved in, IMP PMID:20503358
- Drep1 (DNA fragmentation factor-related protein 1): involved in, IGI with MGI:MGI:1270845 PMID:9564035
- DUBAI (Deubiquitinating apoptotic inhibitor): involved in, IMP PMID:24362437
- Duox (Dual oxidase): involved in, IMP PMID:21808060
- E2f2 (E2F transcription factor 2): involved in, IDA PMID:20659447
- Egfr (Epidermal growth factor receptor): involved in, IMP PMID:16326394; IMP PMID:17055987; IMP PMID:23579691; IBA
- fkh (fork head): involved in, IMP PMID:10976053
- GlcT (Glucosylceramide synthase): involved in, IMP PMID:15210713
- Hand (hand): involved in, IMP PMID:16467358
- HDAC3 (Histone deacetylase 3): involved in, IMP PMID:18454196
- Idgf2 (Imaginal disc growth factor 2): involved in, IMP PMID:28230183
- JMJD6 (Jumonji domain containing 6): involved in, IGI with hid PMID:17522160; IMP PMID:17522160
- Lamtor5 (Late endosomal/lysosomal adaptor, MAPK and MTOR activator 5): involved in, IEA
- Lfg (Lifeguard): involved in, IDA PMID:22240901
- mir-11 (mir-11 stem loop): involved in, IMP PMID:15989958; IGI with E2f1 PMID:21856777; IEA
- mir-13a (mir-13a stem loop): involved in, IMP PMID:15989958
- mir-13b-1 (mir-13b-1 stem loop): involved in, IMP PMID:15989958
- mir-13b-2 (mir-13b-2 stem loop): involved in, IMP PMID:15989958
- mir-263b (mir-263b stem loop): involved in, IMP PMID:20563308
- mir-278 (mir-278 stem loop): involved in, IMP PMID:16443211
- mir-2a-1 (mir-2a-1 stem loop): involved in, IMP PMID:15989958
- mir-2a-2 (mir-2a-2 stem loop): involved in, IMP PMID:15989958
- mir-2b-1 (mir-2b-1 stem loop): involved in, IMP PMID:15989958
- mir-2b-2 (mir-2b-2 stem loop): involved in, IMP PMID:15989958
- mir-2c (mir-2c stem loop): involved in, IMP PMID:15989958
- mir-308 (mir-308 stem loop): involved in, IMP PMID:15989958
- mir-6-1 (mir-6-1 stem loop): involved in, IMP PMID:15989958
- mir-6-2 (mir-6-2 stem loop): involved in, IMP PMID:15989958
- mir-6-3 (mir-6-3 stem loop): involved in, IMP PMID:15989958
- mir-ban (bantam): involved in, IGI with hid PMID:12679032; IMP PMID:12679032; IGI with hpo PMID:16949821
- mir-bft (bereft): involved in, IGI with hid PMID:20563308
- mTor (mechanistic Target of rapamycin): involved in, IMP PMID:23878397
- nanos (nanos): involved in, IGI with hid PMID:17449640
- Nf-YB (Nuclear factor Y-box B): involved in, IMP PMID:23470843
- Nmda1 (N-methyl-D-aspartate receptor-associated protein): involved in, IGI with BI-1 PMID:22240901
- pcm (pacman): involved in, IMP PMID:25836675
- Pdk1 (Phosphoinositide-dependent kinase 1): involved in, IMP PMID:11344272
- porin (porin): involved in, IMP PMID:32047033
- Prx3 (Peroxiredoxin 3): involved in, IGI with Prx5 PMID:20869434; IMP PMID:20869434
- Prx5 (Peroxiredoxin 5): involved in, IGI with Prx3 PMID:20869434; IMP PMID:20869434
- puc (puckered): involved in, IMP PMID:16079158
- Pvr (PDGF- and VEGF-receptor related): involved in, IMP PMID:23878397; IMP PMID:25749252
- Ras85D (Ras oncogene at 85D): involved in, IMP PMID:17055987; IMP PMID:19840402; IGI with egr PMID:25411211
- Rbf (Retinoblastoma-family protein): involved in, IMP PMID:19100727
- RYBP (Ring and YY1 Binding Protein): involved in, IMP PMID:23979704
- sc (scute): involved in, IMP PMID:16554363
- sens (senseless): acts upstream of, IMP PMID:18594514
- SkpA (SKP1-related A): involved in, IGI with rpr PMID:23979704; IGI with Diap1 PMID:23979704; IMP PMID:23979704
- slmb (supernumerary limbs): involved in, IMP PMID:23979704
- Sox15 (Sox box protein 15): involved in, IMP PMID:19176582
- spi (spitz): involved in, IMP PMID:17055987
- syd (sunday driver): involved in, IMP PMID:33022230
- Ubc6 (Ubiquitin conjugating enzyme 6): involved in, IMP PMID:21205821
- Ubr3 (Ubr3 ubiquitin ligase): involved in, IMP PMID:25146930
- Usp5 (Ubiquitin specific protease 5): involved in, IMP PMID:24643212; IMP PMID:25806519
- vito (viriato): involved in, IMP PMID:21177347
- wrd (well-rounded): involved in, NAS PMID:12729918
- yki (yorkie): involved in, IMP PMID:16096061; IMP PMID:16923395; IGI with Ack PMID:22615583

Genes annotated directly: involved in, ISS (7):
CG31832 Atg7 CIAPIN1 CG9593 CG41520 CG1791 CG7546

Genes annotated directly: involved in, IBA (5):
CG15456, CG4238, CG9922, Naa35, POSH

Further genes annotated to more specific terms (39):
CaMKII, CG15547, CG17019, CG2076, Corp, Debcl, ebi, en, futsch, hpo, lin-52, Lrrk, MAGE, Mcm10, Mics1, msk, Naa20A, Naam, nmdyn-D6, NT1, Opa1, Pink1, pix, pnt, psidin,
Pvf1, Raf, RpL14, RpS3, spag, spz, spz5, Tango9, TBPH, Tctp, tefu, Tie, Tip60, uri
